# pharyngeal pouch 3

Organism: Danio rerio
Source: ZFIN single-gene phenotypes, by affected structure or process
Aspect: zebrafish anatomy

Genes whose perturbation gives this phenotype (2):
- pknox1.2 (pbx/knotted 1 homeobox 1.2): (aplastic) WT + MO1-pknox1.2 ZDB-PUB-100504-7; (aplastic) ia1Tg + MO1-pknox1.2 ZDB-PUB-100504-7
- chd7 (chromodomain helicase DNA binding protein 7): (decreased amount) AB + MO2-chd7 ZDB-PUB-180122-2; (decreased amount) chd7<ck004a/ck004a> ZDB-PUB-180122-2

Identifier: ZFA:0001131
Synonyms: pharyngeal pouches 3
Parent terms: is a pharyngeal pouches 2-6
